Curated Gene Ontology annotations of one organism
Evidence codes: IDA direct assay

serine-type endopeptidase inhibitor activity (molecular function, GO:0004867)
- P84881 (Kunitz-type elastase inhibitor BrEI): enables, IDA PMID:16557451

Organism: Bauhinia rufa
